# REACTOME_ASSEMBLY_OF_COLLAGEN_FIBRILS_AND_OTHER_MULTIMERIC_STRUCTURES

Organism: Mus musculus
Source: MSigDB 2026.2.Mm, Reactome pathways

Assembly of collagen fibrils and other multimeric structures

Members (45):
- Col11a1 (collagen, type XI, alpha 1)
- Col4a1 (collagen, type IV, alpha 1)
- Col8a1 (collagen, type VIII, alpha 1)
- Col6a3 (collagen, type VI, alpha 3)
- Col5a3 (collagen, type V, alpha 3)
- Bmp1 (bone morphogenetic protein 1)
- Tll2 (tolloid-like 2)
- Col11a2 (collagen, type XI, alpha 2)
- Col27a1 (collagen, type XXVII, alpha 1)
- Col4a6 (collagen, type IV, alpha 6)
- Lox (lysyl oxidase)
- Mmp13 (matrix metallopeptidase 13)
- Col6a5 (collagen, type VI, alpha 5)
- Pcolce (procollagen C-endopeptidase enhancer protein)
- Col6a6 (collagen, type VI, alpha 6)
- Col8a2 (collagen, type VIII, alpha 2)
- Mmp20 (matrix metallopeptidase 20 (enamelysin))
- Pxdn (peroxidasin)
- Col5a1 (collagen, type V, alpha 1)
- Col5a2 (collagen, type V, alpha 2)
- Col6a1 (collagen, type VI, alpha 1)
- Col9a1 (collagen, type IX, alpha 1)
- Ctsl (cathepsin L)
- Col4a5 (collagen, type IV, alpha 5)
- Col10a1 (collagen, type X, alpha 1)
- Mmp3 (matrix metallopeptidase 3)
- Col2a1 (collagen, type II, alpha 1)
- Col24a1 (collagen, type XXIV, alpha 1)
- Tll1 (tolloid-like)
- Mmp7 (matrix metallopeptidase 7)
- Loxl3 (lysyl oxidase-like 3)
- Col3a1 (collagen, type III, alpha 1)
- Col9a2 (collagen, type IX, alpha 2)
- Col6a2 (collagen, type VI, alpha 2)
- Loxl4 (lysyl oxidase-like 4)
- Mmp9 (matrix metallopeptidase 9)
- Col4a2 (collagen, type IV, alpha 2)
- Col7a1 (collagen, type VII, alpha 1)
- Ctss (cathepsin S)
- Col9a3 (collagen, type IX, alpha 3)
- Ctsb (cathepsin B)
- Loxl1 (lysyl oxidase-like 1)
- Col18a1 (collagen, type XVIII, alpha 1)
- Loxl2 (lysyl oxidase-like 2)
- Col15a1 (collagen, type XV, alpha 1)

Exact source: R-MMU-2022090
